Gene set: Daclizumab
Species: Homo sapiens
Database: Harmonizome dataset DrugBank Drug Targets
Link: http://www.drugbank.ca/drugs/DB00111
Set type: drug
Association: protein-drug associations by manual literature curation
Measurement: association by literature curation

Genes (12):
C1QA, C1QB, C1QC, C1R, FCGR1A, FCGR2A, FCGR2B, FCGR2C, FCGR3A, FCGR3B, IL2RA, IL2RB
